# Cystatin

Organism: Homo sapiens
Source: Harmonizome dataset InterPro Predicted Protein Domain Annotations
Set type: protein domain
Association: protein-protein domain associations by sequence similarity to domain signatures
Measurement: association by computational motif search

Genes (12):
CST1, CST11, CST2, CST3, CST4, CST5, CST6, CST7, CST8, CST9, CST9L, CSTL1

Link: https://www.ebi.ac.uk/interpro/entry/IPR027214
